Gene list: apc-tubulin-iqgap1 complex
Species: Homo sapiens
Database: Harmonizome dataset COMPARTMENTS Text-mining Protein Localization Evidence Scores
Description: A protein complex that contains the tumor suppressor protein adenomatous polyposis coli (APC), alpha-tubulin, gamma-tubulin, and the Rac1 and Cdc42 effector IQGAP1; may play a role in cytoskeleton organization. (Gene Ontology, GO_0034741)
Set type: cellular component
Association: protein-cellular component associations from automated text-mining of biomedical literature
Measurement: association by text-mining

Genes (8):
- KIFAP3 (kinesin associated protein 3)
- IQGAP1 (IQ motif containing GTPase activating protein 1)
- APC (APC regulator of Wnt signaling pathway)
- MAP4 (microtubule associated protein 4)
- TUBA1A (tubulin alpha 1a)
- CDC42 (cell division cycle 42)
- RAC3 (Rac family small GTPase 3)
- RAC1 (Rac family small GTPase 1)
